Organism: Homo sapiens
Source: Harmonizome dataset WikiPathways Pathways 2024
Set type: pathway
Association: protein-pathway associations from curated pathways
Measurement: association by literature curation

Genes (25):
NFKB1, TSHR, MAP2K1, TPO, ANO1, TRH, DUOX2, ACY1, PRKCA, RAF1, RAP1A, ELK1, MAPK3, PRKAA2, CGA, MAPK1, TG, CLCN5, CREB1, SLC5A5, PRKAA1, SLC26A6, DUOX1, RAP1B, MAP2K2

Set: Thyroxine thyroid hormone production
Link: https://www.wikipathways.org/pathways/WP1981.html
